# defense

Organism: Homo sapiens
Source: Harmonizome dataset GeneRIF Biological Term Annotations
Set type: biological term
Association: gene-biological term associations from literature-supported statements describing functions of genes
Measurement: association by literature curation

Genes (309):
ABCA7, ACOD1, ADAM17, ADIPOQ, ADM, AHR, AICDA, ALDH1A1, ALDH3A1, ALKBH2, ALPI, AMBP, ANG, ANGPT1, APCS, APOB, APOBEC3A, APOBEC3F, APOBEC3G, APOD, APOE, AQP2, ATP7A, ATP7B, ATRX,
AURKA, BACH1, BECN1, BPI, BPIFA1, BST2, C1QA, CAMP, CASP12, CASP8, CASR, CAV1, CBS, CCL1, CCL3, CCL5, CCR1, CD14, CD163, CD4, CD44, CDKN1A, CDKN2A, CEACAM1, CEACAM6,
CFH, CFTR, CLEC7A, COLEC11, CP, CR1, CREB1, CRISP3, CRP, CRYAB, CSF2, CTSD, CTSE, CX3CL1, CXCL10, CXCL12, CXCL8, CXCL9, CXCR4, CYBB, CYP2E1, DAXX, DCD, DDIT4, DEFA1,
DEFA3, DEFA5, DEFB1, DEFB103A, DEFB103B, DEFB104A, DEFB104B, DEFB4A, DICER1, DMBT1, DUOX1, DUOX2, EGFR, EIF2AK2, ERCC2, ERCC3, FANCD2, FCGRT, FGF1, FGF2, FGFR3, FLG, FOXO3, FOXP3, FUBP1,
FXYD3, GAPDH, GBP1, GLS2, GPX1, GPX4, GSTA4, GZMB, H2AX, H2BC10, H2BC21, H2BC4, H2BC6, H2BC7, H2BC8, HAMP, HERPUD1, HIF1A, HLA-B, HLA-F, HMGB1, HMOX1, HNF4A, HSF1, HSPA1B,
HSPA9, HSPB2, HTT, IDH2, IFI16, IFIH1, IFNA1, IFNA2, IFNB1, IFNG, IFNL1, IGH, IL10, IL15, IL17A, IL18, IL1B, IL22, IL27, IL32, IL33, IL33R, IL36B, IL6, ILF3,
IQGAP1, IRF1, IRF3, IRF6, ITGAM, ITGB1, ITGB2, ITLN1, JAK1, KEAP1, KLK13, KLK5, KLK7, KLRC2, LAMA4, LAMA5, LANCL1, LBP, LCN2, LEP, LGALS3, LIAS, LPO, LRP1, LTF,
LYZL2, MAPK14, MARCO, MBL2, MCAM, MDK, MIR328, MIR424, MIR503, MIR762, MMP7, MPO, MRC1, MSRA, MT-ATP6, MTOR, MUC5AC, MYD88, NAIP, NAT1, NBN, NCAM1, NFE2L2, NFKB1, NFKB2,
NLRC4, NLRC5, NLRP12, NLRP3, NLRP6, NNT, NOD2, NOS2, NOX1, NOX4, NQO1, NR1H4, NRIP1, NUDT1, NUDT15, NUDT5, NUP98, NUPR1, NXNL1, ODC1, OIT3, OLFM4, P2RX7, PAFAH1B2, PARK7,
PI3, PIGR, PIM1, PLA2G2A, PLAT, PON2, PPARG, PRF1, PRKN, PRMT5, PTGS2, PTX3, PXDN, RAC1, RARRES2, RELA, RIGI, RIPK2, RNASE7, RNASE9, RNASEL, S100A8, S100A9, S1PR1, SCARB1,
SCP2, SELENOP, SERPINA1, SERPINB9, SERPIND1, SESN3, SFTPA1, SFTPA2, SFTPD, SHC1, SIRT1, SLC15A1, SLC18A2, SLC31A1, SLC3A2, SLPI, SOD1, SOD3, SP1, SQSTM1, SRC, STAT3, STATH, STING1, TAS2R38,
TERT, TFF2, TGFA, TGFB1, THBD, THBS1, THOP1, TLR1, TLR2, TLR3, TLR4, TLR5, TLR7, TLR8, TMX1, TNF, TNFRSF10A, TNFRSF10B, TNFSF10, TP53, TRDMT1, TREM1, TREM2, TRPV4, TUBB4A,
TXN, TXN2, TXNDC12, TXNRD1, UMOD, XDH, XRCC5, YWHAE, ZC3H12A
